Disease: combined or isolated pituitary hormone deficiency 1
Species: Xenopus laevis
Database: Alliance of Genome Resources disease annotations
Description: A combined pituitary hormone deficiency that has material basis in homozygous, compound heterozygous, or heterozygous mutation in the POU1F1 gene on chromosome 3p11.
Identifier: DOID:0061019
Synonyms: Combined Pituitary Hormone Deficiency 1; combined pituitary hormone deficiency, dominant/recessive; CPHD1
Parent terms: is a autosomal dominant disease; is a autosomal recessive disease; is a Facies; is a Multiple Abnormalities; is a combined pituitary hormone deficiency
Evidence codes: IEA electronic annotation

Associated genes (1):
- pou1f1.L (POU class 1 homeobox 1 L homeolog): implicated via orthology, IEA based on POU1F1 (Hsa)
